Disease: aplasia of lacrimal and salivary glands
Species: Xenopus laevis
Database: Alliance of Genome Resources disease annotations
Description: A syndrome characterized by irritable eyes, epiphora, xerostomia, variable aplasia or hypoplasia of the lacrimal, parotid, submandibular, and sublingual glands, and absence of the lacrimal puncta that has material basis in heterozygous mutation in the FGF10 gene on chromosome 5p12.
Identifier: DOID:0111549
Synonyms: ALSG; congenital absence of lacrimal puncta and salivary glands
Parent terms: is a autosomal dominant disease; is a salivary gland disease; is a lacrimal apparatus disease; is a syndrome
Evidence codes: IEA electronic annotation

Associated genes (2):
- fgf10.S (fibroblast growth factor 10 S homeolog): implicated via orthology, IEA based on FGF10 (Hsa)
- fgf10.L (fibroblast growth factor 10 L homeolog): implicated via orthology, IEA based on FGF10 (Hsa)
